Organism: Homo sapiens
Source: miEAA, GO Annotations mature

microRNAs (2):
- hsa-miR-140-5p
- hsa-miR-18a-5p

microRNA set: positive regulation of vascular associated smooth muscle cell differentiation involved in phenotypic switching (GO:1905932)
